# pdz

Organism: Homo sapiens
Source: Harmonizome dataset Phosphosite Textmining Biological Term Annotations
Set type: biological term
Association: protein-biological term associations by occurrence of biological term in abstracts of publications describing phosphosite on protein
Measurement: association by text-mining

Genes (69):
- ADRB1 (adrenoceptor beta 1)
- ADRB2 (adrenoceptor beta 2)
- AFDN (afadin, adherens junction formation factor)
- AKT1 (AKT serine/threonine kinase 1)
- ASIC1 (acid sensing ion channel subunit 1)
- ASIC2 (acid sensing ion channel subunit 2)
- ASIC3 (acid sensing ion channel subunit 3)
- CACNG2 (calcium voltage-gated channel auxiliary subunit gamma 2)
- CAMK2A (calcium/calmodulin dependent protein kinase II alpha)
- CASK (calcium/calmodulin dependent serine protein kinase)
- CDH5 (cadherin 5)
- CFL1 (cofilin 1)
- DLG1 (discs large MAGUK scaffold protein 1)
- DLG4 (discs large MAGUK scaffold protein 4)
- EFNB1 (ephrin B1)
- EFNB2 (ephrin B2)
- EPHA4 (EPH receptor A4)
- F11R (F11 receptor)
- GIT1 (GIT ArfGAP 1)
- GORASP1 (golgi reassembly stacking protein 1)
- GRIA1 (glutamate ionotropic receptor AMPA type subunit 1)
- GRIA2 (glutamate ionotropic receptor AMPA type subunit 2)
- GRIA3 (glutamate ionotropic receptor AMPA type subunit 3)
- GRID2 (glutamate ionotropic receptor delta type subunit 2)
- GRIK1 (glutamate ionotropic receptor kainate type subunit 1)
- GRIN2B (glutamate ionotropic receptor NMDA type subunit 2B)
- GRIN2C (glutamate ionotropic receptor NMDA type subunit 2C)
- GRM7 (glutamate metabotropic receptor 7)
- HSPB1 (heat shock protein family B (small) member 1)
- HTR2C (5-hydroxytryptamine receptor 2C)
- JAM2 (junctional adhesion molecule 2)
- KCNJ10 (potassium inwardly rectifying channel subfamily J member 10)
- KCNJ12 (potassium inwardly rectifying channel subfamily J member 12)
- LIMK1 (LIM domain kinase 1)
- LIMK2 (LIM domain kinase 2)
- LPAR1 (lysophosphatidic acid receptor 1)
- LRRC7 (leucine rich repeat containing 7)
- MAGI1 (membrane associated guanylate kinase, WW and PDZ domain containing 1)
- MAPK1 (mitogen-activated protein kinase 1)
- MAPK14 (mitogen-activated protein kinase 14)
- MAPK3 (mitogen-activated protein kinase 3)
- MARK3 (microtubule affinity regulating kinase 3)
- NHERF1 (NHERF family PDZ scaffold protein 1)
- NHERF4 (NHERF family PDZ scaffold protein 4)
- NOS1 (nitric oxide synthase 1)
- NRXN1 (neurexin 1)
- PBK (PDZ binding kinase)
- PDLIM4 (PDZ and LIM domain 4)
- PDZK1 (PDZ domain containing 1)
- PICK1 (protein interacting with PRKCA 1)
- PRKCA (protein kinase C alpha)
- PRKCD (protein kinase C delta)
- PRKD1 (protein kinase D1)
- PTEN (phosphatase and tensin homolog)
- PTK2 (protein tyrosine kinase 2)
- PTPN3 (protein tyrosine phosphatase non-receptor type 3)
- PXN (paxillin)
- SCN5A (sodium voltage-gated channel alpha subunit 5)
- SDC1 (syndecan 1)
- SDC4 (syndecan 4)
- SDCBP (syndecan binding protein)
- SLC4A1 (solute carrier family 4 member 1 (Diego blood group))
- SLC6A12 (solute carrier family 6 member 12)
- SNTA1 (syntrophin alpha 1)
- SNTB2 (syntrophin beta 2)
- SRC (SRC proto-oncogene, non-receptor tyrosine kinase)
- STAT4 (signal transducer and activator of transcription 4)
- WWTR1 (WW domain containing transcription regulator 1)
- YAP1 (Yes1 associated transcriptional regulator)
